GO term: fructose-bisphosphate aldolase activity
Species: Canis lupus familiaris
Database: Gene Ontology annotations
Description: Catalysis of the reaction: beta-D-fructose 1,6-bisphosphate = D-glyceraldehyde 3-phosphate + dihydroxyacetone phosphate.
Identifier: GO:0004332
Parent terms: is a aldehyde-lyase activity
Aspect: molecular function
Evidence codes: IBA biological aspect of ancestor; IEA electronic annotation

Genes annotated directly (5):
- A0A8I3PHH5: enables, IEA; IBA
- A0A8I3S562: enables, IEA; IBA
- ALDOA (aldolase, fructose-bisphosphate A): enables, IEA
- ALDOB (aldolase, fructose-bisphosphate B): enables, IEA
- ALDOC (aldolase, fructose-bisphosphate C): enables, IEA
